# fluoride transmembrane transporter activity

Organism: Arabidopsis thaliana
Source: Gene Ontology annotations
Aspect: molecular function
Evidence codes: IBA biological aspect of ancestor; IEA electronic annotation; IGI genetic interaction

Enables the transfer of fluoride from one side of a membrane to the other.

Genes annotated directly (1):
- AT2G41705 (camphor resistance CrcB family protein): enables, IGI with SGD:S000005917, SGD:S000006200 PMID:28472134; IBA; IEA

Identifier: GO:1903425
Parent terms: is a monoatomic anion transmembrane transporter activity
